Organism: Mus musculus
Source: miEAA, GO Annotations indirect mature

microRNAs (1):
- mmu-miR-192-5p

microRNA set: regulation of centromere complex assembly (GO:0090230)
